U12-type spliceosomal complex
Bos taurus, Gene Ontology annotations

Any spliceosomal complex that forms during the splicing of a messenger RNA primary transcript to excise an intron; the series of U12-type spliceosomal complexes is involved in the splicing of the majority of introns that contain atypical AT-AC terminal dinucleotides, as well as other non-canonical introns. The entire splice site signal, not just the terminal dinucleotides, is involved in determining which spliceosome utilizes the site.

Identifier: GO:0005689
Synonyms: minor (U12-type) spliceosomal complex; minor spliceosomal complex
Parent terms: is a spliceosomal complex
Child terms with annotated genes: U12-type precatalytic spliceosome (17); U12-type catalytic step 2 spliceosome (21)
Aspect: cellular component
Evidence codes: IBA biological aspect of ancestor; IEA electronic annotation

Genes annotated directly (3):
- A0A3Q1M5G4: part of, IEA; IBA
- RNPC3 (RNA binding region (RNP1, RRM) containing 3): part of, IEA; IBA
- ZCRB1 (zinc finger CCHC-type and RNA binding motif containing 1): part of, IEA; IBA

Genes annotated directly: part of, IEA (5):
SCNM1, SNRPB, SNRPD2, SF3B5, SF3B3

Genes annotated directly: part of, IBA; IEA (4):
SNRNP48, SNRNP35, SF3B2, PDCD7

Genes annotated directly: part of, IBA (6):
LSM7, SNRNP25, LOC107132556, SNRPG, ZMAT5, SF3B1

Further genes annotated to more specific terms (20):
PRPF4, GPKOW, SNW1, CDC5L, SNRNP200, SNIP1, CRNKL1, PLRG1, CWC15, SNRNP40, ARMC7, CRIPT, PRPF31, RBM48, DHX16, BUD13, DDX23, EFTUD2, CENATAC, SART1
